# DL-Laudanosine

Organism: Homo sapiens
Source: Probes & Drugs

Targets (8):
- ALDH1A1 (aldehyde dehydrogenase 1 family member A1): biochemical pActivity 4.4
- AMPC: biochemical pActivity 5.3
- CHRNA4 (cholinergic receptor nicotinic alpha 4 subunit): cellular pActivity 4.0
- CHRNB2 (cholinergic receptor nicotinic beta 2 subunit): cellular pActivity 4.0
- HSD17B10 (hydroxysteroid 17-beta dehydrogenase 10): biochemical pActivity 4.6
- KDM4E (lysine demethylase 4E): biochemical pActivity 4.55
- LMNA (lamin A/C): biochemical pActivity 7.75
- MAPK1 (mitogen-activated protein kinase 1): biochemical pActivity 5.0
